Ferroptosis drivers, FerrDb: gene and evidence
Organism: Homo sapiens
Each line gives the evidence, then the gene.

Further, we observed that aquaporin (AQP) 3, 5, and 8 bind nicotinamide-adenine dinucleotide phosphate oxidase 2 and regulate the permeability of extracellular H2O2, thereby contributing to ferroptosis [(AQP5/NOX2) promotes H2O2, H2O2 promotes Ferroptosis; deduced; PMID 33017631] -> AQP5
Further, we observed that aquaporin (AQP) 3, 5, and 8 bind nicotinamide-adenine dinucleotide phosphate oxidase 2 and regulate the permeability of extracellular H2O2, thereby contributing to ferroptosis [(AQP8/NOX2) promotes H2O2, H2O2 promotes Ferroptosis; deduced; PMID 33017631] -> AQP8
LINC00618 also accelerates ferroptosis by increasing the levels of lipid reactive oxygen species (ROS) and iron, two surrogate markers of ferroptosis, and decreasing the expression of solute carrier family 7 member 11 (SLC7A11) [LINC00618 promotes Lipid ROS, Lipid ROS promotes Ferroptosis,  LINC00618 promotes Iron, Iron promotes Ferroptosis, LINC00618 inhibits SLC7A11, SLC7A11 inhibits Ferroptosis; validated; PMID 33002417] -> LINC00618
We found that ectopic expression of MT1DP sensitized A549 and H1299 cells to erastin-induced ferroptosis through downregulation of NRF2 [MT1DP promotes miR-365a-3p, miR-365a-3p inhibits NRF2, NRF2 inhibits Ferroptosis; validated; PMID 32929075] -> MT1DP
Genome-wide CRISPR screens identify peroxisome components as contributors to ferroptosis susceptibility [PEX10 promotes PUFA-ePLs, PUFA-ePLs promotes Ferroptosis; validated; PMID 32939090] -> PEX10
not given [AGPAT3 promotes Ferroptosis; screened; PMID 32939090] -> AGPAT3
Genome-wide CRISPR screens identify peroxisome components as contributors to ferroptosis susceptibility [PEX12 promotes PUFA-ePLs, PUFA-ePLs promotes Ferroptosis; validated; PMID 32939090] -> PEX12
not given [CHP1 promotes Ferroptosis; screened; PMID 32939090] -> CHP1
not given [AGPAT6 promotes Ferroptosis; screened; PMID 32939090] -> GPAT4
not given [BRPF1 promotes Ferroptosis; screened; PMID 32939090] -> BRPF1
not given [OSBPL9 promotes Ferroptosis; screened; PMID 32939090] -> OSBPL9
not given [INTS2 promotes Ferroptosis; screened; PMID 32939090] -> INTS2
not given [MMD promotes Ferroptosis; screened; PMID 32939090] MMD increases ferroptosis susceptibility in an ACSL4- and MBOAT7-dependent manner [MMD promotes ACSL4, ACSL4 promotes Ferroptosis, MMD promotes MBOAT7, MBOAT7 promotes Ferroptosis; validated; PMID 37691145] -> MMD
not given [CYP4F8 promotes Ferroptosis; screened; PMID 32939090] -> CYP4F8
not given [MLLT1 promotes Ferroptosis; screened; PMID 32939090] -> MLLT1
not given [TTPA promotes Ferroptosis; screened; PMID 32939090] -> TTPA
not given [GRIA3 promotes Ferroptosis; screened; PMID 32939090] -> GRIA3
not given [EPT1 promotes Ferroptosis; screened; PMID 32939090] -> EPT1
not given [POM121L12 promotes Ferroptosis; screened; PMID 32939090] -> POM121L12
not given [LIG3 promotes Ferroptosis; screened; PMID 32939090] -> LIG3
not given [AEBP2 promotes Ferroptosis; screened; PMID 32939090] -> AEBP2
Genome-wide CRISPR screens identify peroxisome components as contributors to ferroptosis susceptibility [AGPS promotes PUFA-ePLs, PUFA-ePLs promotes Ferroptosis; validated; PMID 32939090] -> AGPS
not given [CDCA3 promotes Ferroptosis; screened; PMID 32939090] -> CDCA3
Genome-wide CRISPR screens identify peroxisome components as contributors to ferroptosis susceptibility [PEX2 promotes PUFA-ePLs, PUFA-ePLs promotes Ferroptosis; validated; PMID 32939090] -> PEX2
not given [PEX6 promotes Ferroptosis; screened; PMID 32939090] -> PEX6
